# infective endocarditis

Organism: Mus musculus
Source: Alliance of Genome Resources disease annotations
Evidence codes: IEA electronic annotation

An endocarditis that is characterized by inflammation of the endocardium caused by infectious agents.

Associated genes (1):
- Tlr6 (toll-like receptor 6): implicated via orthology, IEA based on TLR6 (Hsa)

Identifier: DOID:0060000
Synonyms: infective endocarditides
Parent terms: is a endocarditis; is a bacterial infectious disease; is a fungal infectious disease
